Organism: Mus musculus
Source: MSigDB 2026.2.Mm, Mammalian Phenotype Ontology

Members (47):
Crisp4 Glra1 Pfn3 Lcn8 Ccdc87 Fer1l5 Kpna4 Hadh Nectin2 Cst8 Spag11a Actrt3 Slc26a8 Glipr1l1 Tmprss12 Pcsk4 Smcp Pfn4 Iftap Eqtn Emc10 Prnd Plcd4 Zdhhc19 Fyn
Cplx1 Dnah1 Crisp2 Atp8b3 Mtmr14 Oaz3 Adcy3 Odf1 Kcnu1 Cylc1 Glrb B4galt1 4930590J08Rik Reep6 Garin1b Taldo1 Spem2 Iqcf1 Arrdc5 Prnp Tas1r1 Prss21

Gene set: MP_ABNORMAL_ACROSOME_REACTION
anomaly in the discharge, by sperm, of a single, anterior secretory granule following the sperm's attachment to the zona pellucida of the oocyte; the process begins with the fusion of the outer acrosomal membrane with the sperm plasma membrane and ends with the exocytosis of the acrosomal contents into the zona pellucida
Exact source: MP:0013287
